intracellular mRNA localization
Rattus norvegicus, Gene Ontology annotations

Any process in which mRNA is transported to, or maintained in, a specific location within the cell.

Identifier: GO:0008298
Synonyms: establishment and maintenance of intracellular RNA localization; intracellular mRNA localisation; mRNA localization, intracellular
Parent terms: is a RNA localization
Child terms with annotated genes: mRNA localization resulting in post-transcriptional regulation of gene expression (3)
Aspect: biological process
Evidence codes: IBA biological aspect of ancestor; IMP mutant phenotype; ISO sequence orthology

Genes annotated directly (4):
- Fubp3 (far upstream element binding protein 3): involved in, IMP PMID:23121659
- Kif5c (kinesin family member 5C): involved in, IMP PMID:23121659
- Qki (QKI, KH domain containing RNA binding): involved in, ISO
- Stau2 (staufen double-stranded RNA binding protein 2): involved in, IBA

Genes annotated directly: acts upstream of or within, ISO (4):
Caprin1 Stau1 Zfp385a Casc3

Further genes annotated to more specific terms (2):
A1cf, Ckap5
